Relations of Homo sapiens KAT2A in MSigDB transcription factor motif sets, through Pathway Commons

KAT2A has its expression controlled by EGR1; NRF1; SP1.